peptide transmembrane transporter activity
Candida tropicalis MYA-3404, Gene Ontology annotations

Enables the transfer of a peptide from one side of a membrane to the other.

Identifier: GO:1904680
Parent terms: is a transmembrane transporter activity
Aspect: molecular function
Evidence codes: IEA electronic annotation

Genes annotated directly (1):
- OPT1 (oligopeptide transporter): enables, IEA
